T cell, Lung
Mus musculus, CellMarker 2.0

Cell Ontology: CL:0000084
Papers: Respiratory tract gene transfer. Transplantation of genetically modified T-lymphocytes directly to the respiratory epithelial surface. The Journal of biological chemistry 1991 (PMID 1717448) | A T cell-independent protective host response against Cryptococcus neoformans expressed at the primary site of infection in the lung. Infection and immunity 1993 (PMID 7901167) | Dexamethasone and cyclosporin A modulation of cytokine expression and specific antibody synthesis in an allergic bronchopulmonary aspergillosis murine model. European journal of clinical investigation 1996 (PMID 8957199) | CD154 deficiency uncouples allograft CD8+ T-cell effector function from proliferation and inhibits murine airway obliteration. American journal of transplantation : official journal of the American Society of 2009 (PMID 20021479) | CD39 + PD-1 + CD8 + T cells mediate metastatic dormancy in breast cancer. Nature communications 2021 (PMID 33536445) | Short-term exposure to intermittent hypoxia leads to changes in gene expression seen in chronic pulmonary disease. eLife 2021 (PMID 33599610) | CD103 integrin identifies a high IL-10-producing FoxP3 + regulatory T-cell population suppressing allergic airway inflammation. Allergy 2021 (PMID 34658046)
Tissue: Lung
Condition: normal

Marker genes (10):
- Cd3e (CD3 antigen, epsilon polypeptide): reported as CD3; experiment (PMID 33599610, 7901167, 8957199)
- Cd4 (CD4 antigen): experiment (PMID 8957199)
- Cd44 (CD44 antigen): experiment (PMID 20021479)
- Cd69 (CD69 antigen): experiment (PMID 20021479)
- Foxp3 (forkhead box P3): experiment (PMID 33536445)
- Il2ra (interleukin 2 receptor, alpha chain): experiment (PMID 34658046)
- Lef1 (lymphoid enhancer binding factor 1): experiment (PMID 33599610)
- Pdcd1 (programmed cell death 1): reported as PD-1; experiment (PMID 20021479)
- Sell (selectin, lymphocyte): reported as CD62L; experiment (PMID 20021479)
- Thy1 (thymus cell antigen 1, theta): experiment (PMID 1717448)
